# PEVONEDISTAT

Organism: Homo sapiens
Source: Probes & Drugs

Targets (7):
- UBA3 (ubiquitin like modifier activating enzyme 3): inhibitor, modulator; biochemical pActivity 8.33; cellular pActivity 7.0
- SAE1 (SUMO1 activating enzyme subunit 1): cellular pActivity 5.09
- NAE1 (NEDD8 activating enzyme E1 subunit 1): modulator; biochemical pActivity 8.4
- UBA1 (ubiquitin like modifier activating enzyme 1): cellular pActivity 5.82
- UBA2 (ubiquitin like modifier activating enzyme 2): cellular pActivity 5.09
- NEDD8 (NEDD8 ubiquitin like modifier): inhibitor; biochemical pActivity 8.33
- UBA6 (ubiquitin like modifier activating enzyme 6): cellular pActivity 5.75
